microRNA set: dorsal aorta development (GO:0035907)
Species: Mus musculus
Database: miEAA, GO Annotations indirect mature

microRNAs (6):
- mmu-miR-1968-5p
- mmu-miR-3102-5p
- mmu-miR-466d-5p
- mmu-miR-466i-5p
- mmu-miR-466k
- mmu-miR-466l-5p
